Transcription factor: ZNF267 (zinc finger protein 267)
Species: Homo sapiens
Database: ChEA3 tissue library, circulatory
Content: genes co-expressed with the factor in samples of this tissue

Co-expressed genes (300):
C1QA, RSRC2, AIF1, FCER1G, HLA-DPB1, HLA-DMA, TYROBP, CCDC152, MMP9, LCK, OTOA, GMFG, KLRB1, CCR5, XCL2, NCF4, NACA3P, SLAMF7, CALHM6, CTSS, SDS, APOC1, CD3D, CH17-8C20.5, BCL2A1,
FOLR2, CCL3, RP11-12A2.1, THEMIS, TRAT1, NRBF2P3, SLAMF1, LCP2, FOS, IL2RG, NFKBIA, TIMM8BP2, TNFSF14, PILRA, MOGAT1, MAP3K8, MS4A4A, CXCL2, IGSF6, JAML, ICAM4, CCL4L2, CCL4, CA2, PSMC1P5,
HSPE1P4, RP11-465B22.3, FTLP8, CD58, GNLY, HSPA6, HCAR3, IGHVII-30-43, TRAC, HLA-DRB1, CCL3L3, FTLP17, RPS23P8, HSPE1P3, FTLP5, HCAR2, BIRC3, CD8A, MTND1P23, COX17P1, PLA2G7, LY86, GPR132, CD83, CCL20,
TRBC1, EAF2, HLA-DQB1, CTD-2370N5.3, AK6, CTD-2062F14.2, SAT1, CLDND1, KMO, GGTA1P, IL18RAP, B2M, GADD45B, HLA-DRB3, FTLP2, RP11-368J21.3, HLA-DMB, PLEK, ZFP91-CNTF, ITGB2, CCL5, GPR183, CXCL3, RP11-251G23.2, AQP9,
AC006978.6, LRRC69, ATP5MGP7, MRPS18C, IL2RA, FBP1, GZMB, MNDA, AC092933.4, CHURC1-FNTB, GPR65, MTCO2P2, NSUN6, OSM, CD53, NR4A2, CD48, RP11-157G21.2, TLR5, SLC25A53, PAIP2, AC008074.1, CCRL2, MS4A6A, PYHIN1,
ARID4B, APBB1IP, XCL1, RP11-435P24.2, CTB-63M22.1, CD96, HMGB1P21, SNX10, ANKRD49, NAPSB, GCHFR, RASSF5, SPP1, CPVL, FTLP14, TUBD1, DCSTAMP, FTLP15, ZNG1B, NKG7, HLA-DRB5, CD300LB, CCL18, H3-3B, CD80,
WTAP, RPL3P4, RP11-101E19.8, PRDM1, RNF13, ALOX5, HSPA1A, GAP43, CD300LF, SEMA4A, TMEM26, CLEC2B, RP11-34P1.2, COXFA4L3, MAP1LC3B2, ABCB5, C1DP1, FCGR1BP, CCNL1, ZNF567, ID2, NDUFB2, TMIGD3, HES1, G0S2,
KLF10, CD8B, CD74, RP11-686D22.10, GEM, CD52, HEY1, LILRB4, CD28, CCL3L1, SELENOK, VCPKMT, RPL36AL, ATP5F1EP2, USP12, VNN1, NBPF9, CIAO2A, SLC4A10, FTLP3, CST7, HLA-DRB7, GCNA, IL10, EVI2A,
MTCYBP4, LAMTOR3, AIM2, TRAV6, TXNP3, HIGD1B, DPYS, FOSB, HES5, RPS27P27, TREM2, SIGLEC7, PTPN22, CCDC110, IFI30, MRPL50, RGS2, CDKN2AIP, RP11-419L20.2, ST18, CARD16, TBXAS1, CAMTA1, BIRC2, GLRX,
MTCO1P40, RP11-758G22.1, TRMT5, GLRX2, CLEC2D, CLEC12A, APOE, LY96, FCGR1A, TASL, HLA-DRA, TMEM176B, RP11-294J22.5, UNCX, HSPE1P1, RCSD1, COX17, ABHD3, BAZ1A, SLAMF6, JUN, TANK, HCST, MRPS36P1, ATP5PF,
AP000687.1, ARC, NT5C3A, LAMTOR5, NBPF12, DUSP10, CTD-2027G2.1, RP3-369A17.6, PCDHGA10, PIK3R5, RP11-361A23.2, RHCG, ATP5MK, ZNHIT1P1, IL6R, BIN2, TRGC2, SIGLEC9, SLIRP, HS3ST2, CTC-554D6.1, AKR1D1, HDIP1, CNOT4, CLVS1,
ATP6V0D2, UBBP4, FCGR2B, TXNP1, FGD3, RP11-471J7.1, EVI2B, RPL5P34, FCGR2A, SERPINA2, RP11-283C24.2, PLAUR, ZNF394, PCF11, MPIG6B, RNASE6, BTG1, NCF2, CLK1, ALOX5AP, RP11-422P24.9, IRF8, UQCR10, DNAJB1, AC004813.1
